Set: NKX2-1
Species: Homo sapiens
Database: Harmonizome dataset Pathway Commons Protein-Protein Interactions
Description: NK2 homeobox 1. This gene encodes a protein initially identified as a thyroid-specific transcription factor. The encoded protein binds to the thyroglobulin promoter and regulates the expression of thyroid-specific genes but has also been shown to regulate the expression of genes involved in morphogenesis. Mutations and deletions in this gene are associated with benign hereditary chorea, choreoathetosis, congenital hypothyroidism, and neonatal respiratory distress, and may be associated with thyroid cancer. Multiple transcript variants encoding different isoforms have been found for this gene. This gene shares the symbol/alias 'TTF1' with another gene, transcription termination factor 1, which plays a role in ribosomal gene transcription. [provided by RefSeq, Feb 2014] (NCBI Entrez Gene Database, 7080)
Link: http://www.ncbi.nlm.nih.gov/gene/7080
Set type: interacting protein
Association: protein-protein associations from low-throughput or high-throughput protein-protein interaction data
Measurement: association by data aggregation

Genes (21):
- MAPK1 (mitogen-activated protein kinase 1)
- HIPK2 (homeodomain interacting protein kinase 2)
- NCOA1 (nuclear receptor coactivator 1)
- CREBBP (CREB binding lysine acetyltransferase)
- CCDC59 (coiled-coil domain containing 59)
- SRC (SRC proto-oncogene, non-receptor tyrosine kinase)
- GRB2 (growth factor receptor bound protein 2)
- CRK (CRK proto-oncogene, adaptor protein)
- TDG (thymine DNA glycosylase)
- ABL1 (ABL proto-oncogene 1, non-receptor tyrosine kinase)
- NCOA2 (nuclear receptor coactivator 2)
- CAVIN1 (caveolae associated protein 1)
- RELA (RELA proto-oncogene, NF-kB subunit)
- CALR (calreticulin)
- PAX8 (paired box 8)
- FYN (FYN proto-oncogene, Src family tyrosine kinase)
- NCOA3 (nuclear receptor coactivator 3)
- NCK1 (NCK adaptor protein 1)
- GATA6 (GATA binding protein 6)
- WWTR1 (WW domain containing transcription regulator 1)
- RARA (retinoic acid receptor alpha)
